Organism: Homo sapiens
Source: Harmonizome dataset CCLE Cell Line Gene Mutation Profiles
Set type: cell line
Association: gene-cell line associations by mutation of gene in cell line
Measurement: gene mutation by hybrid capture sequencing

Genes (85):
TRPS1, DACH1, GRIA3, PAX3, MAPK8, TRIM33, ITGB1, STIL, TNKS2, CDK11B, CHD1, NCAM1, FBN2, CLTCL1, COL3A1, MAP3K1, PIK3C2G, CASP8, CACNB2, NUP214, NPR1, NOTCH1, MAP2K5, MCM3AP-AS1, MAML2,
ADAM17, STAT3, NUMA1, TMPO, MLLT3, PSKH2, CSNK2A1, KLK7, NRAS, MGA, DNMT3B, RPS6KB1, RECQL4, PRKDC, NCOA3, NR1H2, MAP3K4, FLI1, TP73, CNTN6, TLE1, STAT6, MAPK15, DYRK1A, ILK,
DLC1, ITPR2, NFIA, TP53, CASP7, LRRK2, PCM1, ROBO1, MAP3K14, LMNB1, ASPH, MAML3, FN1, AKAP9, PKHD1, IGF1R, HIF1A, TEC, RPS6KL1, MAF, MECOM, DDR2, STK31, ADGRG4, TTBK1,
TMEM123, CCR1, MTMR11, NEK3, VEGFC, CEP43, EDN1, PGR, ADAM28, HNF1A

Gene list: MINO
cell line derived from haematopoietic_and_lymphoid_tissue (Cancer Cell Line Encyclopedia)
